GO term: melanosome transport
Species: Xenopus laevis
Database: Gene Ontology annotations
Description: The directed movement of melanosomes into, out of or within a cell, or between cells, by means of some agent such as a transporter or pore.
Identifier: GO:0032402
Parent terms: is a melanosome localization; is a establishment of melanosome localization; is a pigment granule transport
Aspect: biological process
Evidence codes: IEA electronic annotation

Genes annotated directly (2):
- mreg.S (melanoregulin S homeolog): acts upstream of or within, IEA
- mreg.L (melanoregulin L homeolog): acts upstream of or within, IEA
